# LATS1 (large tumor suppressor kinase 1)

Organism: Homo sapiens
Source: KEA3, PhosD.All library
Content: substrates predicted by PhosD

Predicted substrates (107):
ADAR, AP1B1, AP2A1, AP2A2, AP2B1, APC, ARID1A, ARID1B, ARIH2, ATM, ATR, CHD3, CHD4, CIP2A, CKAP5, CLTC, COP1, CTNNB1, CUL1, CUL3, CUL4A, DCAF1, DNAJC13, DPF2, DTX3L,
E2F1, EIF2S1, EIF4G2, EWSR1, FOXL2, FUS, GADD45A, GADD45G, H1-1, HLTF, HSF2, IPO9, IQGAP1, ITCH, KDM1A, KIF23, KIF5A, KPNA3, LASP1, LIG3, LIMA1, LIMCH1, LIMD1, LIMK1, LMO4,
LMO7, LPP, LRRK2, LRSAM1, MAGI1, MCM2, MCM4, MCM5, MDM4, MICAL1, MID1, MKRN3, MNAT1, NIPBL, PDLIM7, PDS5A, PKP3, PKP4, PML, PPP2R1B, PPP2R5A, PPP2R5C, PPP2R5D, PPP2R5E, PRKDC,
PRPF40A, PSMD2, RBM10, RCHY1, RFWD3, RIF1, RPA1, RPA3, RPA4, SAV1, SF3B1, SMARCC2, SMARCD1, SMURF1, SRBD1, SYMPK, TAF15, TCERG1, TES, TEX10, TRAF6, TRIM28, TRIM46, TRIM55, TRIP12,
TRIP6, WAPL, WWC1, WWTR1, XIAP, YAP1, ZYX
